Organism: Homo sapiens
Source: CellMarker 2.0
Tissue: Lymph
Condition: B-Cell Lymphoma

Marker genes (19):
- HNRNDP: experiment (PMID 30926794)
- ADNP (activity dependent neuroprotector homeobox): experiment (PMID 30926794)
- ARID1A (AT-rich interaction domain 1A): experiment (PMID 30926794)
- RHOA (ras homolog family member A): experiment (PMID 30926794)
- E2F2 (E2F transcription factor 2): experiment (PMID 30926794)
- RFX7 (regulatory factor X7): experiment (PMID 30926794)
- MYC (MYC proto-oncogene, bHLH transcription factor): experiment (PMID 30926794)
- GNAI2 (G protein subunit alpha i2): experiment (PMID 30926794)
- FOXO1 (forkhead box O1): experiment (PMID 30926794)
- ID3 (inhibitor of DNA binding 3): experiment (PMID 30926794)
- SMARCA4 (SWI/SNF related BAF chromatin remodeling complex subunit ATPase 4): experiment (PMID 30926794)
- DDX3X (DEAD-box helicase 3 X-linked): experiment (PMID 30926794)
- FBXO11 (F-box protein 11): experiment (PMID 30926794)
- TCF3 (transcription factor 3): experiment (PMID 30926794)
- PCBP1 (poly(rC) binding protein 1): experiment (PMID 30926794)
- GNA13 (G protein subunit alpha 13): experiment (PMID 30926794)
- TFAP4 (transcription factor AP-4): experiment (PMID 30926794)
- CCND3 (cyclin D3): experiment (PMID 30926794)
- TP53 (tumor protein p53): experiment (PMID 30926794)

Cell type: B cell, Lymph, B-Cell Lymphoma
Cell Ontology: CL:0000236
Papers: Genomic and transcriptomic changes complement each other in the pathogenesis of sporadic Burkitt lymphoma. Nature communications 2019 (PMID 30926794)
